microRNA set: regulation of lipid catabolic process (GO:0050994)
Species: Rattus norvegicus
Database: miEAA, GO Annotations indirect mature

microRNAs (1):
rno-miR-338-3p
